GOBP_GLYCOSYL_COMPOUND_CATABOLIC_PROCESS
Mus musculus, MSigDB 2026.2.Mm, GO biological process

glycosyl compound catabolic process

Exact source: GO:1901658

Members (23):
- Dpyd (dihydropyrimidine dehydrogenase)
- Nudt1 (nudix hydrolase 1)
- Fuca1 (fucosidase, alpha-L- 1, tissue)
- Gda (guanine deaminase)
- Urad (ureidoimidazoline (2-oxo-4-hydroxy-4-carboxy-5) decarboxylase)
- Ada (adenosine deaminase)
- Uox (urate oxidase)
- Pnp (purine-nucleoside phosphorylase)
- Dera (deoxyribose-phosphate aldolase)
- Enpp4 (ectonucleotide pyrophosphatase/phosphodiesterase 4)
- Gla (galactosidase, alpha)
- Upb1 (ureidopropionase, beta)
- Upp2 (uridine phosphorylase 2)
- Gba1 (glucosylceramidase beta 1)
- Naga (N-acetyl galactosaminidase, alpha)
- Gba2 (glucosidase beta 2)
- Adal
- Upp1 (uridine phosphorylase 1)
- Fuca2 (fucosidase, alpha-L- 2, plasma)
- Cda (cytidine deaminase)
- Pnp2 (purine-nucleoside phosphorylase 2)
- Xdh (xanthine dehydrogenase)
- Urah (urate (5-hydroxyiso-) hydrolase)
